Interpeduncular nucleu (IPN), Nerve
Mus musculus, CellMarker 2.0

Papers: An atlas of transcriptionally defined cell populations in the rat ventral tegmental area. Cell reports 2022 (PMID 35385745)
Tissue: Nerve
Condition: normal

Marker genes (4):
- Epha8 (Eph receptor A8): experiment (PMID 35385745)
- Efna2 (ephrin A2): experiment (PMID 35385745)
- Cyp26b1 (cytochrome P450, family 26, subfamily b, polypeptide 1): experiment (PMID 35385745)
- Sox11 (SRY (sex determining region Y)-box 11): experiment (PMID 35385745)
